Transcription factor: ST18 (ST18 C2H2C-type zinc finger transcription factor)
Species: Homo sapiens
Database: DoRothEA, low-confidence levels D and E
Confidence scale: A (highest, curated) to E (lowest, predicted from motifs or co-expression)

Confidence E, negative mode of regulation (240):
PTPRN ELAVL3 MIR9-1HG SLC4A10 JPH3 ASPHD1 ADGRV1 IKZF1 MAPK8IP2 ATP2B2 ATP2B3 KCNAB2 PLD3 KCNH6 VENTX TNFSF8 KCNQ2 PNMA2 GABRG2 KIF18B SDS DPYSL5 HCN2 KIRREL2 PTPRN2
MOBP ARFGEF3 KCNIP1 CAMK4 MS4A8 DOCK3 ATCAY KIF5A TMEM52B RIMS2 SLC7A14 PCLO SYT13 CHRNB2 STXBP5L MARCHF4 OLFM3 CELF3 SNCB SEPTIN3 MS4A7 SOWAHA ZP2 HCN1 SYT5
HECW1 KCNJ10 TMEM63C NEBL MOG HAVCR2 ACTL6B TMEM130 ABCC8 UCHL1 LSAMP SYNE3 CDK5R2 KCNK10 RIMBP2 RGS7 FAM209B TIAM1 SPN MYO1F ADAM28 NCAN DYNC1I1 ITGB2 MYO5A
SCG5 MRAP2 AURKB GRIA2 CNTN2 BCAS1 INA RPH3A SLC29A4 CELSR3 MAB21L3 GOLGA7B RUNDC3A CACNA1A NEU3 UNC80 NFAM1 ALOX5 TFEC SEZ6 KIF1A CACNA1B JPH4 GRM4 DSCAM
SLC6A15 KCNJ6 SCG3 APLP1 CACNA2D2 SYT4 NCAPH WAS IGSF21 SH3GL2 STMN2 TMEM151B PTPRC KIF5C ZC3H12D BEX1 FUT9 TUNAR HEPACAM2 ELAVL4 NOL4 SLC12A5 TMEM179 KCNJ9 NEFM
CHGB SNAP25 PRKCG FBXL16 CAMKV PCSK1 CHRNA1 PLPPR1 LY6H SEZ6L GDA DIRAS2 RIIAD1 SSTR3 ERMN CPLX2 ATP1A3 FSTL5 OPALIN SEZ6L2 RASGRF1 GNG4 APOBR DDC CALB1
NEUROD1 NAA60 CNTNAP2 ITGAX KCNC1 TNR CELF5 GPM6A PIK3R5 LHFPL4 SYT7 SLC35F3 NEFL KCNK12 TAGLN3 COL22A1 JAKMIP1 CELF4 CD72 GPRIN3 B3GAT1 SYP KLK6 RNF128 PMP2
OGDHL AMER3 CLEC7A S100B PPP2R2C IL10RA AMZ1 SYT6 WDFY4 ST8SIA3 PLCB4 EVI2A SNAP91 RAB3C KCNK9 GABRA1 SLC4A8 FAIM2 ACP5 SYN1 MAG SPTBN4 MS4A6E MNDA CHRM1
BSN GAD2 AMPD3 CAMK2B MLC1 FANCD2 FAM163B DHRS2 SCG2 TPH1 CA10 SYT1 CCNI2 CGREF1 GRIN1 RTN1 FAM167A SHANK2 GPR158 NECTIN4 CHD5 ASCL1 TMEM132D ADAMTS18 NEURL1
INSM1 NCKAP1L GFAP SYT16 SRRM4 XKR7 SULT4A1 SPOCK3 CD84 FUT8 C5AR2 CHGA UNC5D UNC13A ZNF804A
